response to dsRNA
Homo sapiens, Harmonizome dataset GO Biological Process Annotations 2025

Any process that results in a change in state or activity of a cell or an organism (in terms of movement, secretion, enzyme production, gene expression, etc.) as a result of a double-stranded RNA stimulus. (Gene Ontology, GO_0043331)

Link: http://amigo.geneontology.org/amigo/term/GO:0043331
Set type: biological process
Association: gene-biological process associations from curated gene annotations
Measurement: association by literature curation

Genes (25):
IFNA1, IFNA10, IFNA14, IFNA16, IFNA17, IFNA2, IFNA21, IFNA4, IFNA5, IFNA6, IFNA7, IFNA8, IFNB1, IFNE, IFNK, IFNW1, IRAK3, PDE12, PMAIP1, RFTN1, RIGI, RIOK3, SLC3A2, TICAM1, TLR3
